Walker-Warburg syndrome
Homo sapiens, Enrichr library Rare Diseases GeneRIF Gene Lists

Set type: genes associated with a disease
Resource: https://www.ncbi.nlm.nih.gov/gene/about-generif

Genes (24):
MACC1, POMGNT2, SLC35A1, POMT2, GMPPB, POMK, SYNM, POMT1, HIF1A, LARGE1, RXYLT1, POMGNT1, LAMB1, B4GAT1, B3GALNT2, FKRP, DAG1, TNF, FKTN, B3GNT2, COL4A1, SGCA, WWP1, CRPPA
